Disease: enhanced S-cone syndrome
Species: Xenopus tropicalis
Database: Alliance of Genome Resources disease annotations
Description: A retinal disease that is characterized by early onset night blindness, hypersensitivity to blue light, and in some cases a more general retinal degeneration.
Identifier: DOID:0090059
Synonyms: clumped pigmentary retinal degeneration; ESCS; Favre hyaloideoretinal degeneration; Goldmann-Favre syndrome; retinoschisis with early hemeralopia
Parent terms: is a autosomal recessive disease; is a syndrome; is a retinal degeneration; is a Vision Disorders; is a Hereditary Eye Diseases
Child terms with annotated genes: enhanced S-cone syndrome 1 (1); enhanced S-cone syndrome 2 (1)
Evidence codes: IEA electronic annotation

Associated genes (2):
- nrl (neural retina leucine zipper): implicated via orthology, IEA based on Nrl (Mmu)
- nr2e3 (nuclear receptor subfamily 2 group E member 3): implicated via orthology, IEA based on Nr2e3 (Mmu)
